DNA-(apurinic or apyrimidinic site) endonuclease activity
Xenopus laevis, Gene Ontology annotations

Catalysis of the cleavage of the C-O-P bond in the AP site created when DNA glycosylase removes a damaged base, involved in the DNA base excision repair pathway (BER).

Identifier: GO:0003906
Synonyms: abasic deoxyendoribonuclease activity; AP deoxyendoribonuclease activity; apurinic deoxyendoribonuclease activity; apurinic/apyrimidinic endodeoxyribonuclease activity; apyrimidinic deoxyendoribonuclease activity; deoxyribonuclease (apurinic or apyrimidinic) activity
Parent terms: is a DNA endonuclease activity
Child terms with annotated genes: class I DNA-(apurinic or apyrimidinic site) endonuclease activity (8)
Aspect: molecular function
Evidence codes: IDA direct assay; IEA electronic annotation; ISS sequence or structural similarity

Genes annotated directly (4):
- aplf.L (aprataxin and PNKP like factor L homeolog): enables, IEA
- neil2.L (nei-like DNA glycosylase 2 L homeolog): enables, IEA
- neil3.L (nei-like DNA glycosylase 3 L homeolog): enables, IDA PMID:30842657; IEA
- tatdn3.L (TatD DNase domain containing 3 L homeolog): enables, ISS

Shown not to apply (1):
- hmces.L (5-hydroxymethylcytosine binding, ES cell specific L homeolog): enables, ISS

Further genes annotated to more specific terms (6):
rps3.S, polb.S, ogg1.L, rps3.L, alkbh1.L, xrcc5.L
